Organism: Saccharomyces cerevisiae S288C
Source: Alliance of Genome Resources disease annotations
Evidence codes: IEA electronic annotation

Associated genes (1):
- DPL1 (sphinganine-1-phosphate aldolase DPL1): implicated via orthology, IEA based on SGPL1 (Hsa)

Disease: RENI syndrome
A familial nephrotic syndrome that has material basis in autosomal recessive inheritance of homozygous or compound heterozygous mutation in the sphingosine-1-phosphate lyase 1 (SGPL1) gene on chromosome 10q21.
Identifier: DOID:0080265
Synonyms: nephrotic syndrome 14; nephrotic syndrome type 14; NPHS14; sphingosine phosphate lyase insufficiency syndrome; SPLIS
Parent terms: is a autosomal recessive disease; is a familial nephrotic syndrome
